Organism: Mus musculus
Source: Enrichr library MGI Mammalian Phenotype Level 4 2024
Set type: genes associated with a phenotype
Resource: http://www.informatics.jax.org/

Genes (14):
- Agbl4 (ATP/GTP binding protein-like 4)
- Mecom (MDS1 and EVI1 complex locus)
- Zfp385a (zinc finger protein 385A)
- Abcg5 (ATP binding cassette subfamily G member 5)
- Pik3c2a (phosphatidylinositol-4-phosphate 3-kinase catalytic subunit type 2 alpha)
- Wdr1 (WD repeat domain 1)
- Zfpm1 (zinc finger protein, multitype 1)
- Myh9 (myosin, heavy polypeptide 9, non-muscle)
- Smap1 (small ArfGAP 1)
- Tuba4a (tubulin, alpha 4A)
- THUMPD3-AS1
- Svil (supervillin)
- Coro1c (coronin, actin binding protein 1C)
- Gp1bb (glycoprotein Ib, beta polypeptide)

Set: Abnormal Platelet Morphology MP:0004720
